Gene list: PENICILLAMINE
Species: Homo sapiens
Database: Harmonizome dataset DGIdb Drug Targets 2026
Link: https://dgidb.org/results?searchType=drug&searchTerms=PENICILLAMINE
Set type: drug
Association: protein-drug associations by data aggregation and curation
Measurement: association by data aggregation

Genes (7):
PGD, STS, CP, GCG, PTH, DDIT3, SLC2A4
